Relations of Homo sapiens TMEM119 in curated interaction databases, through Pathway Commons

TMEM119 interacts with AQP6 (BioGRID) [PMID 32296183]; CERS4 (BioGRID) [PMID 32296183]; MFSD14B (BioGRID) [PMID 32296183]; ODF4 (BioGRID) [PMID 32296183]; SLC10A1 (BioGRID) [PMID 32296183]; SLC10A6 (BioGRID) [PMID 32296183]; TSHR (IntAct/BioGRID) [PMID 28298427].